Drug targets in DrugBank (Homo sapiens), drug, status and target genes

1-METHYL-5-(2-PHENOXYMETHYL-PYRROLIDINE-1-SULFONYL)-1H-INDOLE-2,3-DIONE (experimental): CASP3
2-HYDROXY-5-(2-MERCAPTO-ETHYLSULFAMOYL)-BENZOIC ACID (experimental): CASP3
4-[5-(2-CARBOXY-1-FORMYL-ETHYLCARBAMOYL)-PYRIDIN-3-YL]-BENZOIC ACID (experimental): CASP3
5-[4-(1-Carboxymethyl-2-Oxo-Propylcarbamoyl)-Benzylsulfamoyl]-2-Hydroxy-Benzoic Acid (experimental): CASP3
N-[3-(2-fluoroethoxy)phenyl]-N'-(1,3,4-trioxo-1,2,3,4-tetrahydroisoquinolin-6-yl)butanediamide (experimental): CASP3
PAC-1 (status not stated): CASP3
Tributyrin (status not stated): CASP3
[N-(3-dibenzylcarbamoyl-oxiranecarbonyl)-hydrazino]-acetic acid (experimental): CASP3
methyl (3S)-3-[(tert-butoxycarbonyl)amino]-4-oxopentanoate (experimental): CASP3
Incadronic acid (experimental): CASP4, CASP3, FDPS, CASP7
Fica (experimental): CASP7
AN-9 (status not stated): CASP8, BCL2, HDAC1
Pamidronic acid (approved): CASP9, CASP3, FDPS, GGPS1
Cinacalcet (approved): CASR
Encaleret (status not stated): CASR
Etelcalcetide (approved): CASR
NPS-2143 (status not stated): CASR
Neomycin (approved): CASR
Ronacaleret (status not stated): CASR
TAK-075 Free base (status not stated): CASR
Calcium (nutraceutical): CAST, AOC1, PDCD6, CP, TNNC1, TNNC2, S100B, PCDH19, CALM1, ATP2C1, BMP4, COMP, MGP, SPTBN1, ALPP, S100A9, S100A2, S100A13, CACNA1C, S100A8
Benzoyl peroxide (approved): CAT, PRKCA, AZIN2, SOD3
Bisphenol A diglycidyl ether (approved, experimental): CATSPER1
2-(2-{2-[2-(2-{2-[2-(2-Ethoxy-Ethoxy)-Ethoxy]-Ethoxy}-Ethoxy)-Ethoxy]-Ethoxy}-Ethoxy)-Ethanol, Polyethyleneglycol Peg400 (experimental): CBR1
3-(4-Amino-1-Tert-Butyl-1h-Pyrazolo[3,4-D]Pyrimidin-3-Yl)Phenol (experimental): CBR1
Heptaethylene glycol (experimental): CBR1
N-6022 (status not stated): CBR1
CE-326597 (status not stated): CCKAR
Ceruletide (approved): CCKAR, CCKBR
Dexloxiglumide (status not stated): CCKAR, CCKBR
GI-181771X (status not stated): CCKAR
Lintitript (status not stated): CCKAR
Proglumide (experimental): CCKAR
Sincalide (approved): CCKAR, CCKBR
Tarazepide (status not stated): CCKAR
Netazepide (status not stated): CCKBR
Pentagastrin (approved): CCKBR
Bertilimumab (status not stated): CCL11
Bindarit (status not stated): CCL2
Mimosine (experimental): CCL2, TYR, SHMT1
